(3R)-3-hydroxyacyl-CoA dehydrogenase (NAD+) activity
Aspergillus nidulans FGSC A4, Gene Ontology annotations

Catalysis of the reaction: a (3R)-3-hydroxyacyl-CoA + NAD+ = a 3-oxoacyl-CoA + NADH + H+.

Identifier: GO:0106386
Synonyms: (3R)-hydroxyacyl-CoA dehydrogenase (NAD) activity; (3R)-hydroxyacyl-CoA dehydrogenase (NAD+) activity
Parent terms: is a oxidoreductase activity, acting on the CH-OH group of donors, NAD or NADP as acceptor
Aspect: molecular function
Evidence codes: IBA biological aspect of ancestor

Genes annotated directly (2):
- ANIA_02577 (putative peroxisomal dehydratase): enables, IBA
- ANIA_09041 (uncharacterized protein): enables, IBA
